PHORBOL 12,13-DIBUTYRATE
Homo sapiens, Probes & Drugs

Targets (4):
- PRKCA (protein kinase C alpha): biochemical pActivity 9.52
- PRKCB (protein kinase C beta): biochemical pActivity 9.7
- PRKCD (protein kinase C delta): biochemical pActivity 9.48
- PRKCE (protein kinase C epsilon): biochemical pActivity 9.66
